positive regulation of engulfment of apoptotic cell (GO:1901076)
Homo sapiens, miEAA, GO Annotations indirect mature

microRNAs (2):
hsa-miR-335-5p, hsa-miR-34a-5p
